Disease: hereditary spastic paraplegia 31
Species: Homo sapiens
Database: GenCC gene-disease validity submissions
Identifier: MONDO:0012453

Genes (1):
- REEP1 (receptor accessory protein 1): definitive (autosomal dominant, Ambry Genetics); strong (autosomal dominant, Labcorp Genetics (formerly Invitae)) PMID:18321925 PMID:18644145; supportive (autosomal dominant, Orphanet) PMID:22703882; strong (autosomal dominant, PanelApp Australia) PMID:22703882 PMID:27066569
